# regulation of mitotic cell cycle phase transition (GO:1901990)

Organism: Mus musculus
Source: miEAA, GO Annotations indirect mature

microRNAs (2):
- mmu-miR-223-3p
- mmu-miR-17-5p
